# Iris hypoperfusion

Organism: Homo sapiens
Source: Human Phenotype Ontology gene annotations

Reduction in the amount of blood flow to the iris.

Genes with this phenotype in their diseases (1):
- LOXL1 (lysyl oxidase like 1): exfoliation syndrome (OMIM:177650)

Identifier: HP:0012635
Parent terms: is a Abnormal iris vasculature
